Organism: Homo sapiens
Source: Alliance of Genome Resources disease annotations
Evidence codes: IEA electronic annotation

Associated genes (1):
- DIDO1 (death inducer-obliterator 1): implicated via orthology, IEA based on Dido1 (Mmu)

Further genes annotated to more specific terms (17):
- AKAP12 (A-kinase anchoring protein 12)
- ARHGAP26 (Rho GTPase activating protein 26)
- ASXL1 (ASXL transcriptional regulator 1)
- CBL (Cbl proto-oncogene)
- CDKN2B (cyclin dependent kinase inhibitor 2B)
- CSF2 (colony stimulating factor 2)
- CSF3R (colony stimulating factor 3 receptor)
- EZH2 (enhancer of zeste 2 polycomb repressive complex 2 subunit)
- FGFR1 (fibroblast growth factor receptor 1)
- FLT3 (fms related receptor tyrosine kinase 3)
- JAK3 (Janus kinase 3)
- KDM6A (lysine demethylase 6A)
- KRAS (KRas proto-oncogene, GTPase)
- NF1 (neurofibromin 1)
- PTPN11 (protein tyrosine phosphatase non-receptor type 11)
- PTPN6 (protein tyrosine phosphatase non-receptor type 6)
- TET2 (tet methylcytosine dioxygenase 2)

Disease: myelodysplastic/myeloproliferative neoplasm
A myeloid neoplasm that results in the overproduction of white blood cells.
Identifier: DOID:4972
Synonyms: MDS/MPN; myelodysplastic myeloproliferative cancer; Myelodysplastic-Myeloproliferative Disease; Myelodysplastic-Myeloproliferative Diseases; myelodysplastic syndrome/myeloproliferative neoplasm; myeloproliferative/myelodysplastic syndromes
Parent terms: is a myeloid neoplasm; is a bone marrow disease
Child terms with annotated genes: juvenile myelomonocytic leukemia (10); atypical chronic myeloid leukemia, BCR-ABL1 negative (1); chronic myelomonocytic leukemia (6)
